Gene list: regulation of dna-templated transcription, initiation
Species: Homo sapiens
Database: Harmonizome dataset GO Biological Process Annotations
Description: Any process that modulates the frequency, rate or extent of DNA-templated transcription initiation. (Gene Ontology, GO_2000142)
Link: http://amigo.geneontology.org/amigo/term/GO:2000142
Set type: biological process
Association: gene-biological process associations from curated gene annotations
Measurement: association by literature curation

Genes (23):
- AHR (aryl hydrocarbon receptor)
- ATF7IP (activating transcription factor 7 interacting protein)
- BCLAF1 (BCL2 associated transcription factor 1)
- CAND1 (cullin associated and neddylation dissociated 1)
- CTNNB1 (catenin beta 1)
- CTNNBIP1 (catenin beta interacting protein 1)
- FOSL1 (FOS like 1, AP-1 transcription factor subunit)
- HEY2 (hes related family bHLH transcription factor with YRPW motif 2)
- HMGB1 (high mobility group box 1)
- HNF1A (HNF1 homeobox A)
- HNF1B (HNF1 homeobox B)
- IRF8 (interferon regulatory factor 8)
- JUN (Jun proto-oncogene, AP-1 transcription factor subunit)
- MITF (melanocyte inducing transcription factor)
- NKX2-5 (NK2 homeobox 5)
- PAXIP1 (PAX interacting protein 1)
- RRN3 (RNA polymerase I transcription factor RRN3)
- SETX (senataxin)
- SRF (serum response factor)
- TAF1 (TATA-box binding protein associated factor 1)
- THRA (thyroid hormone receptor alpha)
- TWIST1 (twist family bHLH transcription factor 1)
- WNT10B (Wnt family member 10B)
